# EP300 (EP300 lysine acetyltransferase) (part 15 of 15)

Organism: Homo sapiens
Source: GTRD 20.06
Method: at least one ChIP-seq meta-cluster of the factor in the promoter, -1000 to +100 bp from the transcription start site

Bound genes, continued:
THEMIS2, THG1L, THNSL1, THNSL2, THOC1, THOC2, THOC3, THOC5, THOC6, THOC7, THOC7-AS1, THOP1, THPO, THRA, THRAP3, THRB, THRSP, THSD1, THSD4, THSD4-AS1, THSD7A, THSD7B, THTPA, THUMPD1, THUMPD2,
THUMPD3, THUMPD3-AS1, THY1, THYN1, TIA1, TIAL1, TIAL1P1, TIALD, TIAM1, TIAM1-AS1, TIAM2, TICAM1, TICAM2, TICRR, TIE1, TIFA, TIFAB-AS1, TIGAR, TIGD1, TIGD2, TIGD3, TIGD4, TIGD5, TIGD6, TIGD7,
TIGIT, TILRLS, TIMCC, TIMD4, TIMELESS, TIMM10, TIMM10B, TIMM13, TIMM17A, TIMM17B, TIMM21, TIMM22, TIMM23, TIMM23B, TIMM29, TIMM44, TIMM50, TIMM8A, TIMM8B, TIMM9, TIMMDC1, TIMP1, TIMP2, TIMP3, TIMP4,
TINAG, TINAGL1, TINCR, TINF2, TIPARP, TIPE1, TIPE2, TIPE3, TIPIN, TIPRL, TIRAP, TIRAP-AS1, TJAP1, TJP1, TJP2, TJP3, TK1, TK2, TKFC, TKT, TKTL1, TLCD1, TLCD2, TLCD3A, TLCD3B,
TLCD4, TLCD4-RWDD3, TLCD5, TLDC2, TLE1, TLE1-DT, TLE2, TLE3, TLE4, TLE5, TLE6, TLK1, TLK2, TLL1, TLL2, TLN1, TLN2, TLN2-AS2, TLNRD1, TLR1, TLR10, TLR2, TLR3, TLR4, TLR5,
TLR6, TLR7, TLR8, TLR9, TLX1, TLX1NB, TLX2, TLX3, TM2D1, TM2D2, TM2D3, TM4SF1, TM4SF1-AS1, TM4SF18, TM4SF18-AS1, TM4SF19, TM4SF19-AS1, TM4SF4, TM4SF5, TM6SF1, TM6SF2, TM7SF2, TM7SF3, TM9SF1, TM9SF2,
TM9SF3, TM9SF4, TMA16, TMA7, TMA7B, TMBIM1, TMBIM4, TMBIM6, TMC1, TMC4, TMC5, TMC5-AS1, TMC6, TMC7, TMC8, TMCC1, TMCC1-DT, TMCC2, TMCC3, TMCO1, TMCO2, TMCO4, TMCO5A, TMCO6, TMED1,
TMED10, TMED2, TMED3, TMED4, TMED5, TMED6, TMED7, TMED7-TICAM2, TMED8, TMED9, TMEFF1, TMEFF2, TMEM100, TMEM101, TMEM102, TMEM105, TMEM106A, TMEM106B, TMEM106C, TMEM107, TMEM108, TMEM109, TMEM109-DT, TMEM11, TMEM11-DT,
TMEM114, TMEM115, TMEM116, TMEM117, TMEM119, TMEM120A, TMEM120B, TMEM121, TMEM121B, TMEM123, TMEM123-DT, TMEM125, TMEM126A, TMEM126B, TMEM127, TMEM128, TMEM129, TMEM130, TMEM131, TMEM131L, TMEM132A, TMEM132B, TMEM132C, TMEM132D, TMEM132D-AS1,
TMEM132E, TMEM132E-DT, TMEM134, TMEM135, TMEM138, TMEM139, TMEM140, TMEM141, TMEM143, TMEM144, TMEM145, TMEM147, TMEM147-AS1, TMEM14A, TMEM14B, TMEM14B-DT, TMEM14C, TMEM150A, TMEM150B, TMEM150C, TMEM151A, TMEM151B, TMEM154, TMEM156, TMEM158,
TMEM160, TMEM161A, TMEM161B, TMEM161B-DT, TMEM163, TMEM164, TMEM165, TMEM167A, TMEM167B, TMEM167B-DT, TMEM168, TMEM169, TMEM17, TMEM170A, TMEM170B, TMEM171, TMEM175, TMEM176A, TMEM176B, TMEM177, TMEM178A, TMEM178B, TMEM179, TMEM179B, TMEM18,
TMEM18-DT, TMEM181, TMEM182, TMEM183A, TMEM183AP1, TMEM183AP2, TMEM183AP4, TMEM183AP5, TMEM183BP, TMEM184A, TMEM184B, TMEM184B-AS1, TMEM184C, TMEM185A, TMEM185B, TMEM186, TMEM187, TMEM191A, TMEM191C, TMEM192, TMEM196, TMEM198, TMEM198B, TMEM200A, TMEM200B,
TMEM200C, TMEM201, TMEM202, TMEM203, TMEM204, TMEM205, TMEM207, TMEM208, TMEM209, TMEM210, TMEM212, TMEM213, TMEM214, TMEM215, TMEM216, TMEM217, TMEM218, TMEM219, TMEM220, TMEM220-AS1, TMEM221, TMEM222, TMEM223, TMEM225B, TMEM229A,
TMEM229B, TMEM230, TMEM231, TMEM232, TMEM233, TMEM234, TMEM235, TMEM236, TMEM237, TMEM238, TMEM238L, TMEM239, TMEM240, TMEM242, TMEM243, TMEM244, TMEM245, TMEM248, TMEM25, TMEM250, TMEM253, TMEM254, TMEM255A, TMEM255B, TMEM256,
TMEM258, TMEM259, TMEM26, TMEM26-AS1, TMEM260, TMEM263, TMEM263-DT, TMEM266, TMEM266-AS1, TMEM267, TMEM268, TMEM269, TMEM270, TMEM271, TMEM272, TMEM273, TMEM274P, TMEM275, TMEM277P, TMEM278, TMEM30A-DT, TMEM30CP, TMEM33, TMEM35A, TMEM35B,
TMEM37, TMEM38A, TMEM38B, TMEM39A, TMEM39B, TMEM40, TMEM41A, TMEM41B, TMEM42, TMEM43, TMEM44, TMEM45A, TMEM45B, TMEM47, TMEM50A, TMEM50B, TMEM51, TMEM51-AS1, TMEM51-AS2, TMEM52, TMEM52B, TMEM53, TMEM54, TMEM59, TMEM59L,
TMEM60, TMEM61, TMEM62, TMEM63A, TMEM63B, TMEM63C, TMEM64, TMEM65, TMEM67, TMEM68, TMEM69, TMEM70, TMEM71, TMEM72, TMEM72-AS1, TMEM74, TMEM74B, TMEM78, TMEM79, TMEM80, TMEM82, TMEM86A, TMEM86B, TMEM87A, TMEM87B,
TMEM8B, TMEM9, TMEM91, TMEM92, TMEM92-AS1, TMEM94, TMEM95, TMEM97, TMEM97P1, TMEM98, TMEM9B, TMF1, TMIE, TMIGD2, TMIGD3, TMLHE, TMOD1, TMOD2, TMOD3, TMOD4, TMPO, TMPO-AS1, TMPOP2, TMPPE, TMPRSS11CP,
TMPRSS11E, TMPRSS11F, TMPRSS12, TMPRSS13, TMPRSS15, TMPRSS3, TMPRSS4, TMPRSS5, TMPRSS6, TMPRSS7, TMPRSS9, TMSB10, TMSB15B, TMSB4X, TMSB4XP4, TMSB4Y, TMT1A, TMT1B, TMTC1, TMTC2, TMTC3, TMTC4, TMUB1, TMUB2, TMX1,
TMX2, TMX2-CTNND1, TMX3, TMX4, TNC, TNF, TNFAIP1, TNFAIP2, TNFAIP3, TNFAIP6, TNFAIP8, TNFRSF10A, TNFRSF10A-DT, TNFRSF10B, TNFRSF10B-AS1, TNFRSF10C, TNFRSF10D, TNFRSF11A, TNFRSF11B, TNFRSF12A, TNFRSF13B, TNFRSF13C, TNFRSF14, TNFRSF17, TNFRSF18,
TNFRSF19, TNFRSF1A, TNFRSF1B, TNFRSF21, TNFRSF25, TNFRSF4, TNFRSF6B, TNFRSF8, TNFRSF9, TNFSF10, TNFSF11, TNFSF12, TNFSF12-TNFSF13, TNFSF13, TNFSF13B, TNFSF14, TNFSF15, TNFSF18, TNFSF4, TNFSF8, TNFSF9, TNIK, TNIP1, TNIP2, TNIP3,
TNK1, TNK2, TNKS, TNKS2, TNKS2-DT, TNMD, TNN, TNNC1, TNNC2, TNNI1, TNNI2, TNNI3, TNNI3K, TNNT1, TNNT2, TNNT3, TNPO1, TNPO2, TNPO3, TNR, TNRC18, TNRC6A, TNRC6B, TNRC6C, TNRC6C-AS1,
TNS1, TNS1-AS1, TNS2, TNS2-AS1, TNS3, TNS4, TNXB, TOB1, TOB1-AS1, TOB2, TOE1, TOGARAM1, TOGARAM2, TOLLIP, TOLLIP-DT, TOM1, TOM1L1, TOM1L2, TOMM20, TOMM20L, TOMM20P3, TOMM22, TOMM34, TOMM40, TOMM40L,
TOMM5, TOMM6, TOMM7, TOMM70, TONSL, TOP1, TOP1MT, TOP2A, TOP2B, TOP3A, TOP3B, TOP6BL, TOPAZ1, TOPBP1, TOPORS, TOR1A, TOR1AIP1, TOR1AIP2, TOR1B, TOR2A, TOR3A, TOR4A, TOX, TOX-DT, TOX2,
TOX3, TOX4, TP53, TP53AIP1, TP53BP1, TP53BP2, TP53I11, TP53I13, TP53I3, TP53INP1, TP53INP2, TP53RK, TP53TG1, TP53TG3GP, TP53TG5, TP63, TP73, TP73-AS2, TPBG, TPBGL, TPCN1, TPCN2, TPD52, TPD52L1, TPD52L2,
TPGS1, TPGS2, TPH1, TPH2, TPI1, TPI1P2, TPK1, TPM1, TPM2, TPM3, TPM3P9, TPM4, TPMT, TPMTP4, TPO, TPP1, TPP2, TPPP, TPPP2, TPPP3, TPR, TPRA1, TPRG1, TPRG1L, TPRKB,
TPRN, TPRX1, TPRXL, TPSG1, TPST1, TPST2, TPT1, TPTE, TPTE2-AS1, TPTEP1, TPX2, TRA2A, TRA2B, TRABD, TRABD-AS1, TRABD2B, TRAC, TRADD, TRAF1, TRAF2, TRAF3, TRAF3IP2, TRAF3IP2-AS1, TRAF3IP3, TRAF4,
TRAF5, TRAF6, TRAF7, TRAFD1, TRAIP, TRAJ10, TRAJ11, TRAJ12, TRAJ13, TRAJ14, TRAJ16, TRAJ18, TRAJ19, TRAJ20, TRAJ21, TRAJ22, TRAJ23, TRAJ24, TRAJ25, TRAJ26, TRAJ27, TRAJ28, TRAJ29, TRAJ3, TRAJ30,
TRAJ31, TRAJ32, TRAJ34, TRAJ35, TRAJ37, TRAJ38, TRAJ39, TRAJ41, TRAJ42, TRAJ43, TRAJ44, TRAJ47, TRAJ48, TRAJ49, TRAJ50, TRAJ52, TRAJ53, TRAJ54, TRAJ56, TRAJ57, TRAJ58, TRAJ59, TRAJ6, TRAJ60, TRAJ61,
TRAJ7, TRAK1, TRAK2, TRAM1, TRAM1L1, TRAM2, TRAM2-AS1, TRANK1, TRAP1, TRAPPC1, TRAPPC10, TRAPPC11, TRAPPC12, TRAPPC13, TRAPPC13P1, TRAPPC14, TRAPPC2, TRAPPC2B, TRAPPC2L, TRAPPC3, TRAPPC3L, TRAPPC4, TRAPPC5, TRAPPC6A, TRAPPC6B,
TRAPPC8, TRAPPC9, TRARG1, TRAT1, TRAV10, TRAV12-1, TRAV12-2, TRAV13-1, TRAV13-2, TRAV14DV4, TRAV2, TRAV20, TRAV26-1, TRAV29DV5, TRAV30, TRAV32, TRAV36DV7, TRAV39, TRAV4, TRAV40, TRAV41, TRAV5, TRAV6, TRAV8-2, TRAV8-6,
TRAV9-2, TRBC2, TRBD1, TRBJ1-3, TRBJ1-4, TRBJ1-5, TRBJ2-1, TRBJ2-2, TRBJ2-5, TRBJ2-6, TRBJ2-7, TRBV10-3, TRBV11-3, TRBV12-1, TRBV12-2, TRBV12-4, TRBV13, TRBV14, TRBV16, TRBV2, TRBV20-1, TRBV20OR9-2, TRBV22-1, TRBV23-1, TRBV23OR9-2,
TRBV24OR9-2, TRBV27, TRBV29-1, TRBV29OR9-2, TRBV3-1, TRBV30, TRBV5-1, TRBV5-3, TRBV5-6, TRBV5-7, TRBV6-1, TRBV6-3, TRBV6-4, TRBV6-5, TRBV6-6, TRBV6-7, TRBV6-8, TRBV7-1, TRBV7-2, TRBV7-3, TRBV7-9, TRBV8-1, TRBV9, TRBVB, TRCG1P,
TRCR1, TRD-AS1, TRDD1, TRDD2, TRDD3, TRDJ1, TRDMT1, TRDN, TRDN-AS1, TRDV1, TRDV2, TREH, TREM1, TREM2, TREML1, TREML2, TREML4, TRERF1, TREX1, TREX2, TRG-AS1, TRGC1, TRGC2, TRGJP, TRGJP1,
TRGJP2, TRGV1, TRGV11, TRGV2, TRGV3, TRGV4, TRGV5, TRGV5P, TRGV7, TRGV8, TRGV9, TRGVB, TRH, TRHDE, TRHR, TRIAP1, TRIB1, TRIB2, TRIB3, TRIDDENT, TRIL, TRIM10, TRIM11, TRIM11-AS1, TRIM13,
TRIM14, TRIM15, TRIM16, TRIM16L, TRIM17, TRIM2, TRIM21, TRIM22, TRIM23, TRIM24, TRIM25, TRIM26, TRIM26BP, TRIM27, TRIM28, TRIM29, TRIM3, TRIM31, TRIM32, TRIM33, TRIM34, TRIM35, TRIM36, TRIM37, TRIM38,
TRIM39, TRIM4, TRIM40, TRIM41, TRIM44, TRIM45, TRIM46, TRIM47, TRIM49D2, TRIM5, TRIM50, TRIM51, TRIM51CP, TRIM51JP, TRIM52, TRIM54, TRIM55, TRIM56, TRIM58, TRIM59, TRIM59-IFT80, TRIM6, TRIM6-TRIM34, TRIM60, TRIM60P16,
TRIM61, TRIM62, TRIM63, TRIM64B, TRIM65, TRIM66, TRIM67, TRIM67-AS1, TRIM68, TRIM69, TRIM7, TRIM71, TRIM74, TRIM8, TRIM80P, TRIM9, TRIML2, TRIO, TRIOBP, TRIP10, TRIP11, TRIP12, TRIP13, TRIP4, TRIP6,
TRIQK, TRIR, TRIT1, TRMO, TRMT1, TRMT10A, TRMT10B, TRMT10BP1, TRMT10C, TRMT11, TRMT112, TRMT112P5, TRMT13, TRMT1L, TRMT2A, TRMT2B, TRMT44, TRMT5, TRMT6, TRMT61A, TRMT61B, TRMT9B, TRMU, TRNAU1AP, TRNP1,
TRNT1, TRO, TROAP, TRPA1, TRPC1, TRPC2, TRPC3, TRPC4, TRPC4AP, TRPC5, TRPC6, TRPC6P10, TRPC6P5, TRPC6P7, TRPC6P9, TRPC7, TRPM1, TRPM2, TRPM3, TRPM4, TRPM5, TRPM6, TRPM7, TRPM8, TRPS1,
TRPS1-AS1, TRPT1, TRPV1, TRPV2, TRPV3, TRPV4, TRPV5, TRPV6, TRRAP, TRUB1, TRUB2, TSACC, TSBP1, TSC1, TSC2, TSC22D1, TSC22D1-AS1, TSC22D2, TSC22D3, TSC22D4, TSEN15, TSEN2, TSEN34, TSEN54, TSFM,
TSG101, TSGA10, TSGA10IP, TSGA13, TSHR, TSHZ1, TSHZ2, TSHZ3, TSKS, TSKU, TSKU-AS1, TSLIG1, TSLIG2, TSLIG3B, TSLIG3C, TSLP, TSN, TSNARE1, TSNAX, TSNAX-DISC1, TSNAX-DT, TSNAXIP1, TSPAN1, TSPAN10, TSPAN11,
TSPAN12, TSPAN13, TSPAN14, TSPAN15, TSPAN17, TSPAN18, TSPAN18-AS1, TSPAN19, TSPAN2, TSPAN3, TSPAN31, TSPAN32, TSPAN33, TSPAN4, TSPAN5, TSPAN6, TSPAN7, TSPAN8, TSPAN9, TSPAN9-IT1, TSPEAR, TSPEAR-AS1, TSPO, TSPO2, TSPOAP1,
TSPOAP1-AS1, TSPY26P, TSPYL1, TSPYL2, TSPYL4, TSPYL5, TSR1, TSR2, TSR3, TSSC2, TSSC4, TSSK1B, TSSK3, TSSK4, TSSK6, TST, TSTD1, TSTD2, TSTD3, TTBK1, TTBK2, TTC1, TTC12, TTC12-DT, TTC13,
TTC14, TTC14-DT, TTC16, TTC17, TTC19, TTC21A, TTC21B, TTC22, TTC23, TTC23L, TTC23L-AS1, TTC24, TTC27, TTC28, TTC28-AS1, TTC29, TTC3, TTC31, TTC32, TTC33, TTC34, TTC36-AS1, TTC38, TTC39A, TTC39A-AS1,
TTC39B, TTC39C, TTC39C-AS1, TTC39DP, TTC4, TTC41P, TTC5, TTC6, TTC7A, TTC7B, TTC7B-AS1, TTC7B-AS2, TTC8, TTC9, TTC9-DT, TTC9B, TTC9C, TTF1, TTF2, TTI1, TTI2, TTK, TTL, TTLL1, TTLL10,
TTLL10-AS1, TTLL11, TTLL11-IT1, TTLL12, TTLL13, TTLL2, TTLL3, TTLL4, TTLL5, TTLL6, TTLL7, TTLL8, TTLL9, TTN, TTPA, TTPAL, TTR, TTTY14, TTTY15, TTYH1, TTYH2, TTYH3, TUB, TUBA1A, TUBA1B,
TUBA1C, TUBA3FP, TUBA4A, TUBA4B, TUBA8, TUBAL3, TUBAP1, TUBAP10, TUBAP11, TUBAP14, TUBAP15, TUBAP4, TUBB, TUBB1, TUBB2A, TUBB2B, TUBB2BP1, TUBB3, TUBB4A, TUBB4B, TUBB6, TUBB7P, TUBB8, TUBB8P1, TUBB8P11,
TUBB8P2, TUBB8P3, TUBB8P7, TUBD1, TUBE1, TUBG1, TUBG2, TUBGCP2, TUBGCP3, TUBGCP4, TUBGCP5, TUBGCP6, TUFM, TUFMP1, TUFT1, TUG1, TULP1, TULP2, TULP3, TULP4, TUNAR, TUSC1, TUSC2, TUSC3, TUSC7,
TUT1, TUT4, TUT7, TVP23A, TVP23B, TVP23BP3, TVP23C, TVP23C-CDRT4, TVP23CP1, TWF1, TWF2, TWF2-DT, TWIST1, TWIST2, TWNK, TWSG1, TWSG1-DT, TXK, TXLNA, TXLNB, TXLNG, TXLNGY, TXN, TXN2, TXNDC11,
TXNDC12, TXNDC15, TXNDC16, TXNDC17, TXNDC2, TXNDC5, TXNDC8, TXNDC9, TXNIP, TXNL1, TXNL4A, TXNL4B, TXNRD1, TXNRD1-AS1, TXNRD2, TXNRD3, TXNRD3NB, TXNRD3NB-1, TYK2, TYMP, TYMS, TYMSP2, TYRO3, TYROBP, TYRP1,
TYSND1, TYW1, TYW1B, TYW2, TYW3, TYW5, TZMP1, U2AF1, U2AF1L4, U2AF2, U2SURP, U2SURP-AS1, U2SURPP1, U47924.1, U47924.2, U6, U62317.1, U62317.2, U62631.1, U7, U73169.1, U8, U91324.1, U91328.2, U91328.3,
U95743.1, UACA, UAP1, UAP1L1, UBA1, UBA2, UBA3, UBA5, UBA52, UBA52P9, UBA6, UBA6-DT, UBA7, UBAC1, UBAC2, UBAC2-AS1, UBALD1, UBALD2, UBAP1, UBAP1L, UBAP2, UBAP2L, UBASH3A, UBASH3B, UBB,
UBC, UBE2A, UBE2B, UBE2C, UBE2CP2, UBE2D1, UBE2D2, UBE2D3, UBE2D4, UBE2DNL, UBE2E1, UBE2E2, UBE2E2-DT, UBE2E3, UBE2F, UBE2F-SCLY, UBE2FP3, UBE2G1, UBE2G2, UBE2H, UBE2I, UBE2I-AS1, UBE2J1, UBE2J2, UBE2K,
UBE2L3, UBE2L5, UBE2L6, UBE2M, UBE2N, UBE2O, UBE2Q1, UBE2Q2, UBE2Q2P1, UBE2Q2P13, UBE2Q2P2, UBE2Q2P6, UBE2Q2P7, UBE2QL1, UBE2R2, UBE2R2-AS1, UBE2S, UBE2T, UBE2U, UBE2V1, UBE2V1P10, UBE2V1P16, UBE2V1P4, UBE2V1P5, UBE2V2,
UBE2V2P4, UBE2W, UBE2Z, UBE3A, UBE3B, UBE3C, UBE3D, UBE4A, UBE4B, UBFD1, UBIAD1, UBL3, UBL4A, UBL5, UBL7, UBL7-DT, UBLCP1, UBN1, UBN2, UBOX5, UBOX5-AS1, UBP1, UBQLN1, UBQLN1-AS1, UBQLN2,
UBQLN3, UBQLN4, UBR1, UBR2, UBR3, UBR4, UBR5, UBR7, UBTD1, UBTD2, UBTF, UBXN1, UBXN10, UBXN10-AS1, UBXN11, UBXN2A, UBXN2B, UBXN4, UBXN6, UBXN7, UBXN7-AS1, UBXN8, UCA1, UCHL1, UCHL1-DT,
UCHL3, UCHL5, UCK1, UCK2, UCKL1, UCKL1-AS1, UCMA, UCN2, UCP1, UCP2, UEVLD, UFC1, UFD1, UFD1-AS1, UFL1, UFM1, UFSP1, UFSP2, UGCG, UGDH, UGDH-AS1, UGGT1, UGGT2, UGP2, UGT1A10,
UGT1A6, UGT1A7, UGT1A9, UGT2A2, UGT2A3, UGT2A3P7, UGT2B10, UGT2B11, UGT2B11-AS1, UGT2B15, UGT2B17, UGT2B26P, UGT2B28, UGT2B4, UGT2B7, UGT3A1, UGT3A2, UGT8, UHMK1, UHRF1, UHRF2, UICLM, UIMC1, ULBP1, ULBP2,
ULBP3, ULK1, ULK2, ULK3, ULK4, UMAD1, UMLILO, UMOD, UMODL1, UMODL1-AS1, UMPS, UNC119, UNC119B, UNC13A, UNC13B, UNC13C, UNC13D, UNC45A, UNC45B, UNC50, UNC5A, UNC5B, UNC5B-AS1, UNC5C, UNC5CL,
UNC5D, UNC79, UNC80, UNC93A, UNC93B1, UNC93B8, UNCX, UNG, UNK, UNKL, UNKL-AS1, UPB1, UPF1, UPF2, UPF3A, UPF3B, UPK1A, UPK1B, UPK2, UPK3A, UPK3B, UPP1, UPP2, UPP2-IT1, UPRT,
UQCC1, UQCC2, UQCC3, UQCC4, UQCC5, UQCC6, UQCR10, UQCR11, UQCRB, UQCRB-AS1, UQCRBP2, UQCRC1, UQCRC2, UQCRC2P1, UQCRFS1-DT, UQCRH, UQCRHL, UQCRHP1, UQCRQ, URAD, URAHP, URB1, URB2, URGCP, URGCP-MRPS24,
URI1, URM1, UROC1, UROD, UROS, USB1, USE1, USF1, USF1P1, USF2, USF3, USH1C, USH1G, USH2A, USHBP1, USO1, USP1, USP10, USP11, USP12, USP13, USP14, USP15, USP16, USP17L18,
USP18, USP19, USP2, USP2-AS1, USP20, USP21, USP21P2, USP22, USP24, USP24P1, USP25, USP26, USP27X, USP27X-DT, USP28, USP29, USP3, USP3-AS1, USP30, USP31, USP32, USP33, USP34, USP34-DT, USP35,
USP36, USP37, USP38, USP38-DT, USP39, USP4, USP40, USP41P, USP42, USP43, USP44, USP45, USP46, USP46-DT, USP47, USP48, USP49, USP5, USP50, USP51, USP53, USP54, USP6, USP6NL, USP6NL-AS1,
USP7, USP7-AS1, USP7P1, USP8, USP8P1, USP9X, USPL1, UST, UTF1, UTP11, UTP14A, UTP15, UTP18, UTP20, UTP23, UTP25, UTP3, UTP4, UTP6, UTRN, UTS2, UTS2B, UTS2R, UTY, UVRAG,
UVSSA, UXS1, UXT, UXT-AS1, VAC14, VAC14-AS1, VAMP1, VAMP2, VAMP3, VAMP4, VAMP5, VAMP7, VAMP8, VANGL1, VANGL2, VAPA, VAPB, VARS1, VARS2, VASH1, VASH2, VASN, VASP, VAT1, VAT1L,
Vault, Vault-3, VAV1, VAV2, VAV3, VAV3-AS1, VAX1, VAX2, VBP1, VCAM1, VCAN, VCAN-AS1, VCF1, VCF2, VCL, VCP, VCPIP1, VCPKMT, VCX, VDAC1, VDAC1P13, VDAC1P9, VDAC2, VDAC3, VDR,
VEGFA, VEGFB, VEGFC, VEGFD, VENTX, VENTXP2, VEPH1, VESTAR, VEZF1, VEZT, VGF, VGLL1, VGLL2, VGLL3, VGLL4, VHL, VHRT, VIL1, VILL, VIM, VIM-AS1, VINAC1P, VIP, VIPAS39, VIPR1,
VIPR2, VIRMA, VIRMA-DT, VIT, VKORC1, VKORC1L1, VLDLR, VLDLR-AS1, VMA12, VMA21, VMA22, VMAC, VMO1, VMP1, VN1R103P, VN1R106P, VN1R12P, VN1R13P, VN1R2, VN1R28P, VN1R35P, VN1R37P, VN1R38P, VN1R40P, VN1R46P,
VN1R5, VN1R53P, VN1R57P, VN1R65P, VN1R76P, VN1R80P, VN1R83P, VN1R87P, VN1R92P, VN1R96P, VN2R10P, VN2R9P, VNN1, VNN2, VNN3P, VOPP1, VPREB1, VPREB3, VPS11, VPS13A, VPS13A-AS1, VPS13B, VPS13B-DT, VPS13C, VPS13D,
VPS16, VPS18, VPS25, VPS26A, VPS26B, VPS26BP1, VPS26C, VPS28, VPS29, VPS33A, VPS33B, VPS33B-DT, VPS35, VPS35L, VPS36, VPS37A, VPS37B, VPS37C, VPS37D, VPS39, VPS41, VPS45, VPS4A, VPS4B, VPS50,
VPS51, VPS51P1, VPS51P4, VPS52, VPS53, VPS54, VPS72, VPS8, VPS9D1, VPS9D1-AS1, VRK1, VRK2, VRK3, VRTN, VSIG1, VSIG10, VSIG10L, VSIG4, VSIR, VSNL1, VSTM1, VSTM2A, VSTM2A-OT1, VSTM2B, VSTM2B-DT,
VSTM2L, VSTM4, VSX1, VSX2, VTA1, VTCN1, VTI1A, VTI1B, VTN, VTRNA1-1, VTRNA1-2, VTRNA1-3, VTRNA2-1, VTRNA2-2P, VWA1, VWA2, VWA3A, VWA3B, VWA5A, VWA5B1, VWA5B2, VWA7, VWA8, VWA8-AS1, VWC2,
VWC2L, VWC2L-IT1, VWCE, VWDE, VWF, VXN, WAC, WAPL, WAPL-DT, WARS1, WARS1P1, WARS2, WARS2-AS1, WAS, WASF1, WASF2, WASF3, WASH3P, WASH5P, WASHC2A, WASHC2C, WASHC2FP, WASHC3, WASHC4, WASHC5,
WASHC5-AS1, WASL, WASL-DT, WBP1, WBP11, WBP2, WBP2NL, WBP2P1, WBP4, WDCP, WDFY1, WDFY2, WDFY3, WDFY3-AS1, WDFY3-AS2, WDFY4, WDHD1, WDPCP, WDR1, WDR11, WDR11-DT, WDR12, WDR13, WDR17, WDR18,
WDR19, WDR20, WDR24, WDR25, WDR26, WDR27, WDR3, WDR31, WDR33, WDR35, WDR35-DT, WDR36, WDR37, WDR38, WDR4, WDR41, WDR43, WDR44, WDR45, WDR45B, WDR46, WDR47, WDR48, WDR49, WDR5,
WDR53, WDR53P1, WDR54, WDR55, WDR59, WDR5B, WDR5B-DT, WDR6, WDR62, WDR64, WDR7, WDR7-OT1, WDR70, WDR72, WDR73, WDR74, WDR75, WDR76, WDR77, WDR81, WDR82, WDR83, WDR83OS, WDR86, WDR86-AS1,
WDR87, WDR87BP, WDR89, WDR90, WDR91, WDR93, WDR97, WDSUB1, WDTC1, WEE1, WEE2, WEE2-AS1, WEE2P1, WFDC1, WFDC10B, WFDC11, WFDC13, WFDC2, WFDC21P, WFDC3, WFDC5, WFDC6, WFDC8, WFIKKN1, WFIKKN2,
WFS1, WHAMM, WHAMMP4, WHR1, WHRN, WHSC1L2P, WIF1, WIPF1, WIPF2, WIPF3, WIPI1, WIPI2, WIZ, WLS, WNK1, WNK2, WNK3, WNK4, WNT1, WNT10A, WNT10B, WNT11, WNT16, WNT2, WNT2B,
WNT3, WNT3A, WNT4, WNT5A, WNT5A-AS1, WNT5B, WNT6, WNT7A, WNT7B, WNT8A, WNT9A, WNT9B, WRAP53, WRAP73, WRN, WRNIP1, WSB1, WSB2, WSCD1, WSCD2, WSPAR, WT1, WT1-AS, WTAP, WTAPP1,
WTIP, WWC1, WWC2, WWC2-AS1, WWC2-AS2, WWC3, WWOX, WWOX-AS1, WWP1, WWP1-AS1, WWP2, WWTR1, WWTR1-AS1, XAB2, XAF1, XBP1, XCL1, XCL2, XCR1, XDH, XG, XIAP, XIAPP1, XIAPP3, XIRP1,
XIRP2, XIST, XK, XKR4, XKR4-AS1, XKR5, XKR6, XKR7, XKR8, XKR9, XKRX, XNDC1N, XPA, XPC, XPNPEP1, XPNPEP2, XPNPEP3, XPO1, XPO4, XPO5, XPO6, XPO7, XPOT, XPOTP1, XPR1,
XRCC1, XRCC2, XRCC3, XRCC4, XRCC5, XRCC6, XRCC6P2, XRCC6P3, XRN1, XRN2, XRRA1, XTBD1, XXYLT1, XXYLT1-AS1, XXYLT1-AS2, XYLB, XYLT1, XYLT2, YAE1, YAE1-DT, YAF2, YAP1, YAP1-DT, YAP1P1, YAP1P3,
YARS1, YARS2, YBEY, YBX1, YBX1P7, YBX2, YBX3, YDJC, YEATS2, YEATS4, YES1, YIF1A, YIF1B, YIPF1, YIPF2, YIPF3, YIPF4, YIPF5, YIPF6, YIPF7, YJEFN3, YJU2, YJU2B, YKT6, YLPM1,
YME1L1, YOD1, YPEL1, YPEL2, YPEL3, YPEL3-DT, YPEL4, YPEL5, YRDC, YRDCP3, YTHDC1, YTHDC2, YTHDF1, YTHDF1P1, YTHDF2, YTHDF3, YWHAB, YWHAE, YWHAEP7, YWHAG, YWHAH, YWHAH-AS1, YWHAQ, YWHAQP5, YWHAQP7,
YWHAZ, YY1, YY1AP1, YY2, Y_RNA, Z82173.1, Z82185.1, Z82214.1, Z82217.1, Z82244.2, Z82249.1, Z83818.2, Z83851.1, Z83851.2, Z85994.1, Z93241.1, Z93930.2, Z93930.3, Z94721.1, Z95114.4, Z96074.1, Z97192.1, Z97198.1, Z97200.1, Z97205.1,
Z97205.2, Z97353.2, Z97652.1, Z97653.1, Z97989.1, Z98749.1, Z98752.4, Z98884.1, Z99572.1, Z99774.1, Z99916.1, Z99943.1, ZACN, ZAP70, ZAR1, ZAR1L, ZBBX, ZBED1, ZBED11, ZBED2, ZBED3, ZBED3-AS1, ZBED4, ZBED5, ZBED5-AS1,
ZBED6, ZBED8, ZBED8L, ZBP1, ZBTB1, ZBTB10, ZBTB11, ZBTB11-AS1, ZBTB12, ZBTB14, ZBTB16, ZBTB17, ZBTB18, ZBTB2, ZBTB20, ZBTB20-AS1, ZBTB20-AS3, ZBTB20-AS4, ZBTB20-AS5, ZBTB21, ZBTB22, ZBTB24, ZBTB25, ZBTB26, ZBTB3,
ZBTB32, ZBTB33, ZBTB34, ZBTB35, ZBTB37, ZBTB38, ZBTB39, ZBTB4, ZBTB40, ZBTB41, ZBTB42, ZBTB43, ZBTB44, ZBTB44-DT, ZBTB45, ZBTB46, ZBTB47, ZBTB48, ZBTB49, ZBTB5, ZBTB6, ZBTB7A, ZBTB7B, ZBTB7C, ZBTB8A,
ZBTB8B, ZBTB9, ZC2HC1A, ZC2HC1B, ZC2HC1C, ZC3H10, ZC3H11A, ZC3H12A, ZC3H12B, ZC3H12C, ZC3H12D, ZC3H13, ZC3H14, ZC3H15, ZC3H18, ZC3H3, ZC3H4, ZC3H6, ZC3H7A, ZC3H7B, ZC3H8, ZC3HAV1, ZC3HAV1L, ZC3HC1, ZC4H2,
ZCCHC10, ZCCHC12, ZCCHC14, ZCCHC17, ZCCHC18, ZCCHC2, ZCCHC24, ZCCHC3, ZCCHC4, ZCCHC7, ZCCHC8, ZCCHC9, ZCRB1, ZCWPW1, ZCWPW2, ZDBF2, ZDHHC1, ZDHHC11, ZDHHC12, ZDHHC13, ZDHHC14, ZDHHC15, ZDHHC16, ZDHHC17, ZDHHC18,
ZDHHC19, ZDHHC1P1, ZDHHC2, ZDHHC20, ZDHHC20P1, ZDHHC20P3, ZDHHC21, ZDHHC22, ZDHHC23, ZDHHC24, ZDHHC3, ZDHHC4, ZDHHC5, ZDHHC6, ZDHHC7, ZDHHC8, ZDHHC8BP, ZDHHC9, ZEB1, ZEB1-AS1, ZEB2, ZEB2-AS1, ZEB2P1, ZER1, ZFAND1,
ZFAND2A, ZFAND2A-DT, ZFAND2AP1, ZFAND2B, ZFAND3, ZFAND3-DT, ZFAND4, ZFAND5, ZFAND6, ZFAS1, ZFAT, ZFC3H1, ZFHX2, ZFHX3, ZFHX3-AS1, ZFHX4, ZFHX4-AS1, ZFP1, ZFP14, ZFP2, ZFP28, ZFP28-DT, ZFP3, ZFP3-DT, ZFP30,
ZFP36, ZFP36L1, ZFP36L2, ZFP37, ZFP41, ZFP42, ZFP57, ZFP62, ZFP64, ZFP69, ZFP69B, ZFP82, ZFP90, ZFP91, ZFPL1, ZFPM1, ZFPM1-AS1, ZFPM2, ZFR, ZFR2, ZFTA, ZFTRAF1, ZFX, ZFX-AS1, ZFY,
ZFYVE1, ZFYVE16, ZFYVE19, ZFYVE21, ZFYVE26, ZFYVE27, ZFYVE28, ZFYVE9, ZFYVE9P1, ZG16B, ZGLP1, ZGPAT, ZGRF1, ZHX1, ZHX1-C8orf76, ZHX2, ZHX3, ZIC1, ZIC2, ZIC3, ZIC4, ZIC5, ZIK1, ZIM2, ZIM2-AS1,
ZIM3, ZKSCAN1, ZKSCAN2, ZKSCAN2-DT, ZKSCAN3, ZKSCAN4, ZKSCAN5, ZKSCAN7, ZKSCAN7P1, ZKSCAN8, ZMAT1, ZMAT2, ZMAT3, ZMAT4, ZMAT5, ZMIZ1, ZMIZ1-AS1, ZMIZ2, ZMPSTE24, ZMYM1, ZMYM2, ZMYM3, ZMYM4, ZMYM5, ZMYM6,
ZMYND10, ZMYND11, ZMYND12, ZMYND15, ZMYND19, ZMYND8, ZNF10, ZNF100, ZNF101, ZNF106, ZNF107, ZNF112, ZNF114, ZNF12, ZNF121, ZNF123P, ZNF124, ZNF132, ZNF133, ZNF134, ZNF135, ZNF136, ZNF138, ZNF14, ZNF140,
ZNF141, ZNF142, ZNF143, ZNF143-AS1, ZNF146, ZNF148, ZNF154, ZNF155, ZNF16, ZNF160, ZNF165, ZNF169, ZNF17, ZNF174, ZNF175, ZNF18, ZNF180, ZNF181, ZNF182, ZNF184, ZNF185, ZNF189, ZNF19, ZNF195, ZNF2,
ZNF20, ZNF200, ZNF202, ZNF205, ZNF207, ZNF211, ZNF212, ZNF213, ZNF213-AS1, ZNF214, ZNF215, ZNF217, ZNF219, ZNF22, ZNF22-AS1, ZNF221, ZNF222, ZNF223, ZNF224, ZNF225, ZNF225-AS1, ZNF226, ZNF227, ZNF229, ZNF23,
ZNF230, ZNF230-DT, ZNF232, ZNF232-AS1, ZNF233, ZNF234, ZNF235, ZNF236, ZNF236-DT, ZNF239, ZNF24, ZNF248, ZNF25, ZNF25-DT, ZNF250, ZNF251, ZNF252P, ZNF252P-AS1, ZNF253, ZNF254, ZNF256, ZNF257, ZNF26, ZNF260, ZNF263,
ZNF264, ZNF266, ZNF267, ZNF268, ZNF271P, ZNF273, ZNF274, ZNF276, ZNF276-AS1, ZNF277, ZNF28, ZNF280A, ZNF280B, ZNF280C, ZNF280D, ZNF281, ZNF282, ZNF283, ZNF284, ZNF285, ZNF286A, ZNF286B, ZNF287, ZNF292, ZNF295-AS1,
ZNF296, ZNF3, ZNF30, ZNF300, ZNF300P1, ZNF302, ZNF304, ZNF311, ZNF316, ZNF317, ZNF318, ZNF319, ZNF32, ZNF32-AS1, ZNF320, ZNF321P, ZNF322, ZNF324, ZNF324B, ZNF326, ZNF329, ZNF331, ZNF333, ZNF334, ZNF335,
ZNF337, ZNF337-AS1, ZNF33A, ZNF33B, ZNF34, ZNF341, ZNF341-AS1, ZNF343, ZNF345, ZNF346, ZNF347, ZNF35, ZNF350, ZNF354A, ZNF354B, ZNF354C, ZNF358, ZNF362, ZNF365, ZNF366, ZNF367, ZNF37A, ZNF37BP, ZNF382, ZNF383,
ZNF384, ZNF385A, ZNF385B, ZNF385C, ZNF385D, ZNF385D-AS1, ZNF385D-AS2, ZNF391, ZNF394, ZNF395, ZNF396, ZNF397, ZNF398, ZNF407, ZNF407-AS1, ZNF408, ZNF41, ZNF410, ZNF414, ZNF415, ZNF416, ZNF417, ZNF418, ZNF419, ZNF420,
ZNF423, ZNF425, ZNF426, ZNF426-DT, ZNF428, ZNF429, ZNF43, ZNF430, ZNF431, ZNF432, ZNF433, ZNF433-AS1, ZNF436, ZNF436-AS1, ZNF438, ZNF439, ZNF44, ZNF440, ZNF441, ZNF442, ZNF443, ZNF444, ZNF445, ZNF446, ZNF449,
ZNF45, ZNF451, ZNF454, ZNF460, ZNF460-AS1, ZNF461, ZNF462, ZNF467, ZNF468, ZNF470, ZNF470-DT, ZNF471, ZNF473, ZNF473-AS1, ZNF474, ZNF474-AS1, ZNF475, ZNF479, ZNF48, ZNF480, ZNF483, ZNF484, ZNF485, ZNF486, ZNF487,
ZNF488, ZNF490, ZNF491, ZNF492, ZNF493, ZNF496, ZNF497, ZNF500, ZNF501, ZNF502, ZNF503, ZNF503-AS1, ZNF503-AS2, ZNF506, ZNF507, ZNF510, ZNF511, ZNF511-PRAP1, ZNF512, ZNF512B, ZNF513, ZNF514, ZNF516, ZNF516-AS1, ZNF516-DT,
ZNF517, ZNF518A, ZNF518B, ZNF519, ZNF521, ZNF524, ZNF525, ZNF526, ZNF527, ZNF528, ZNF528-AS1, ZNF529, ZNF529-AS1, ZNF530, ZNF532, ZNF534, ZNF536, ZNF540, ZNF541, ZNF542P, ZNF543, ZNF544, ZNF546, ZNF547, ZNF548,
ZNF549, ZNF550, ZNF551, ZNF552, ZNF554, ZNF555, ZNF556, ZNF557, ZNF558, ZNF559, ZNF559-ZNF177, ZNF560, ZNF561, ZNF561-AS1, ZNF562, ZNF563, ZNF564, ZNF565, ZNF566, ZNF566-AS1, ZNF567, ZNF568, ZNF569, ZNF56P, ZNF57,
ZNF570, ZNF571, ZNF571-AS1, ZNF572, ZNF573, ZNF574, ZNF575, ZNF576, ZNF577, ZNF578, ZNF579, ZNF580, ZNF581, ZNF582, ZNF582-DT, ZNF583, ZNF584, ZNF585A, ZNF585B, ZNF586, ZNF587, ZNF587B, ZNF589, ZNF592, ZNF593,
ZNF593OS, ZNF594, ZNF594-DT, ZNF595, ZNF596, ZNF597, ZNF598, ZNF599, ZNF600, ZNF605, ZNF606, ZNF606-AS1, ZNF607, ZNF608, ZNF609, ZNF610, ZNF611, ZNF613, ZNF614, ZNF615, ZNF616, ZNF618, ZNF619, ZNF620, ZNF621,
ZNF622, ZNF623, ZNF624, ZNF625, ZNF626, ZNF627, ZNF628, ZNF629, ZNF630, ZNF638, ZNF639, ZNF641, ZNF644, ZNF646, ZNF649, ZNF649-AS1, ZNF652, ZNF652-AS1, ZNF653, ZNF654, ZNF655, ZNF658, ZNF66, ZNF660, ZNF662,
ZNF664, ZNF665, ZNF667, ZNF667-AS1, ZNF668, ZNF669, ZNF670, ZNF670-ZNF695, ZNF671, ZNF672, ZNF674, ZNF674-AS1, ZNF675, ZNF676, ZNF677, ZNF678, ZNF679, ZNF680, ZNF681, ZNF682, ZNF683, ZNF684, ZNF687, ZNF687-AS1, ZNF688,
ZNF689, ZNF69, ZNF691, ZNF691-DT, ZNF692, ZNF692-DT, ZNF695, ZNF696, ZNF697, ZNF699, ZNF7, ZNF70, ZNF700, ZNF701, ZNF702P, ZNF703, ZNF704, ZNF705A, ZNF706, ZNF708, ZNF709, ZNF71, ZNF710, ZNF710-AS1, ZNF711,
ZNF713, ZNF714, ZNF716, ZNF717, ZNF718, ZNF721, ZNF722, ZNF723, ZNF724, ZNF726, ZNF727, ZNF730, ZNF732, ZNF735, ZNF736, ZNF737, ZNF738, ZNF74, ZNF740, ZNF746, ZNF747, ZNF747-DT, ZNF749, ZNF750, ZNF75A,
ZNF75D, ZNF76, ZNF761, ZNF763, ZNF764, ZNF765, ZNF766, ZNF767P, ZNF768, ZNF77, ZNF770, ZNF771, ZNF772, ZNF773, ZNF774, ZNF775, ZNF775-AS1, ZNF776, ZNF777, ZNF778, ZNF778-DT, ZNF780A, ZNF780B, ZNF781, ZNF782,
ZNF783, ZNF784, ZNF785, ZNF786, ZNF787, ZNF789, ZNF79, ZNF790, ZNF790-AS1, ZNF791, ZNF792, ZNF793, ZNF793-AS1, ZNF799, ZNF8, ZNF8-DT, ZNF8-ERVK3-1, ZNF80, ZNF800, ZNF804A, ZNF804B, ZNF805, ZNF808, ZNF81, ZNF813,
ZNF814, ZNF816, ZNF816-ZNF321P, ZNF818P, ZNF821, ZNF823, ZNF826P, ZNF827, ZNF829, ZNF83, ZNF830, ZNF831, ZNF833P, ZNF835, ZNF836, ZNF837, ZNF839, ZNF84, ZNF84-DT, ZNF841, ZNF843, ZNF844, ZNF845, ZNF85, ZNF850,
ZNF850-DT, ZNF852, ZNF853, ZNF860, ZNF861P, ZNF862, ZNF865, ZNF875, ZNF876P, ZNF878, ZNF879, ZNF880, ZNF888, ZNF890P, ZNF891, ZNF892, ZNF90, ZNF91, ZNF92, ZNF93, ZNF98, ZNFX1, ZNG1A, ZNG1B, ZNG1E,
ZNG1F, ZNHIT1, ZNHIT2, ZNHIT3, ZNHIT6, ZNNT1, ZNRD2, ZNRF1, ZNRF2, ZNRF3, ZNRF3-AS1, ZNRF4, ZP1, ZP2, ZP3, ZP3RP, ZPBP, ZPBP2, ZPLD1, ZPLD2P, ZPR1, ZRANB1, ZRANB2, ZRANB2-DT, ZRANB3,
ZRSR2, ZSCAN1, ZSCAN10, ZSCAN12, ZSCAN16, ZSCAN16-AS1, ZSCAN18, ZSCAN2, ZSCAN20, ZSCAN21, ZSCAN22, ZSCAN23, ZSCAN25, ZSCAN26, ZSCAN29, ZSCAN30, ZSCAN31, ZSCAN32, ZSCAN4, ZSCAN5A, ZSCAN5A-AS1, ZSCAN5C, ZSCAN9, ZSWIM1, ZSWIM2,
ZSWIM3, ZSWIM4, ZSWIM5, ZSWIM6, ZSWIM7, ZSWIM8, ZSWIM8-AS1, ZSWIM9, ZUP1, ZW10, ZWILCH, ZWINT, ZXDA, ZXDB, ZXDC, ZYG11A, ZYG11B, ZYX, ZYXP1, ZZEF1, ZZZ3
